Gene list: positive regulation of GTPase activity (GO:0043547)
Species: Drosophila melanogaster
Database: FlyEnrichr library GO Biological Process GeneRIF Predicted zscore
Set type: genes predicted for the term from their co-expression with genes already linked to it

Genes (9):
- Sfmbt (Scm-related gene containing four mbt domains)
- Ada3 (transcriptional Adaptor 3)
- BoYb (Brother of Yb)
- pins (partner of inscuteable)
- polybromo (polybromo)
- snama (something that sticks like glue)
- drosha (drosha)
- Abp1 (Actin binding protein 1)
- SuUR (Suppressor of Under-Replication)
